Organism: Mus musculus
Source: miEAA, NPInter precursor

microRNAs (2):
mmu-mir-125a mmu-mir-125b-1

microRNA set: Atp5h
